Meningomyelocele
Homo sapiens, DisGeNET, curated associations

UMLS: C0025312
Class: Congenital Abnormality

Associated genes (4):
- MTHFR (methylenetetrahydrofolate reductase): score 0.47; CTD; 1 papers
- SOD1 (superoxide dismutase 1): score 0.32; CTD; 1 papers
- SOD2 (superoxide dismutase 2): score 0.32; CTD; 1 papers
- ALDH1A2 (aldehyde dehydrogenase 1 family member A2): score 0.31; CTD; 1 papers
